Gene set: GOBP_REGULATION_OF_RECEPTOR_CLUSTERING
Species: Homo sapiens
Database: MSigDB 2026.2.Hs, GO biological process
Description: regulation of receptor clustering
Exact source: GO:1903909

Members (21):
ADAM22, CD81, DAG1, FZD9, GIT1, GRIPAP1, GSN, IQSEC2, LAMA1, LAMB1, LAMC1, LARGE1, LGI1, LRP4, MESD, MUSK, PPFIA1, SHISA6, SSH1, TNFAIP6, ZDHHC2
